Gene set: PMC3737318-NIHMS474659-supplement-1.pdf-216-SIX1 SIX1
Species: Homo sapiens
Database: Enrichr library Rummagene transcription factors
Study: PMC3737318
Set type: gene sets mined from supplementary tables of open-access papers
Resource: https://rummagene.com/

Genes (11):
KRT4 F2RL1 SIX1 TREH MUC1 ABCD3 SLC9A2 TNFSF10 ASPA ADCY8 CXADR
